Gene list: Hooft disease
Species: Homo sapiens
Database: Enrichr library Rare Diseases AutoRIF Gene Lists
Set type: genes associated with a disease
Resource: https://amp.pharm.mssm.edu/geneshot/

Genes (44):
- UBC (ubiquitin C)
- CTNNB1 (catenin beta 1)
- TM6SF2 (transmembrane 6 superfamily member 2)
- MYCN (MYCN proto-oncogene, bHLH transcription factor)
- POLE (DNA polymerase epsilon, catalytic subunit)
- PTPN1 (protein tyrosine phosphatase non-receptor type 1)
- PRKN (parkin RBR E3 ubiquitin protein ligase)
- OTX2 (orthodenticle homeobox 2)
- NPPA (natriuretic peptide A)
- PHOX2B (paired like homeobox 2B)
- MEST (mesoderm specific transcript)
- PIK3CA (phosphatidylinositol-4,5-bisphosphate 3-kinase catalytic subunit alpha)
- ITCH (itchy E3 ubiquitin protein ligase)
- HP (haptoglobin)
- LRP6 (LDL receptor related protein 6)
- GNAS (GNAS complex locus)
- F2R (coagulation factor II thrombin receptor)
- TG (thyroglobulin)
- PIP (prolactin induced protein)
- KRAS (KRas proto-oncogene, GTPase)
- ARC (activity regulated cytoskeleton associated protein)
- XG (Xg glycoprotein (Xg blood group))
- PLA2G2A (phospholipase A2 group IIA)
- EPCAM (epithelial cell adhesion molecule)
- RNF43 (ring finger protein 43)
- WNT1 (Wnt family member 1)
- NF1 (neurofibromin 1)
- SMAD4 (SMAD family member 4)
- RHO (rhodopsin)
- VHL (von Hippel-Lindau tumor suppressor)
- PITX3 (paired like homeodomain 3)
- TP53 (tumor protein p53)
- FGF8 (fibroblast growth factor 8)
- KY (kyphoscoliosis peptidase)
- IL6 (interleukin 6)
- EN1 (engrailed homeobox 1)
- SRC (SRC proto-oncogene, non-receptor tyrosine kinase)
- BRAF (B-Raf proto-oncogene, serine/threonine kinase)
- NRAS (NRAS proto-oncogene, GTPase)
- BRCA2 (BRCA2 DNA repair associated)
- CDKN2A (cyclin dependent kinase inhibitor 2A)
- CEACAM5 (CEA cell adhesion molecule 5)
- IL17C (interleukin 17C)
- PPOX (protoporphyrinogen oxidase)
